# paranasal sinus benign neoplasm

Organism: Mus musculus
Source: Alliance of Genome Resources disease annotations
Evidence codes: IEA electronic annotation

Associated genes (3):
- Anxa1 (annexin A1): marker via orthology, IEA based on ANXA1 (Hsa)
- Anxa2 (annexin A2): marker via orthology, IEA based on ANXA2 (Hsa)
- Trp53 (transformation related protein 53): implicated via orthology, IEA based on TP53 (Hsa)

Identifier: DOID:1350
Parent terms: is a respiratory system benign neoplasm; is a Paranasal Sinus Neoplasms
